Comedone
Homo sapiens, DisGeNET, all sources

UMLS: C0221228
Class: Disease or Syndrome

Score 0.1 to 0.3 (4):
LRP1, LPAR6, NEK9, LIPH

Score below 0.1, mostly text-mined (49):
- ERBB2 (erb-b2 receptor tyrosine kinase 2)
- TP53 (tumor protein p53)
- ESR1 (estrogen receptor 1)
- PGR (progesterone receptor)
- S100A7 (S100 calcium binding protein A7)
- PARP1 (poly(ADP-ribose) polymerase 1)
- CCND1 (cyclin D1)
- BCL2 (BCL2 apoptosis regulator)
- BRCA1 (BRCA1 DNA repair associated)
- CD79A (CD79a molecule)
- CISH (cytokine inducible SH2 containing protein)
- COL11A2 (collagen type XI alpha 2 chain)
- CTSV (cathepsin V)
- CYC1 (cytochrome c1)
- DEFB1 (defensin beta 1)
- EGF (epidermal growth factor)
- EGFR (epidermal growth factor receptor)
- ERBB3 (erb-b2 receptor tyrosine kinase 3)
- FGF3 (fibroblast growth factor 3)
- HSPB1 (heat shock protein family B (small) member 1)
- HSPB2 (heat shock protein family B (small) member 2)
- IL1B (interleukin 1 beta)
- KRT5 (keratin 5)
- KRT10 (keratin 10)
- LGALS3 (galectin 3)
- NME1 (NME/NM23 nucleoside diphosphate kinase 1)
- OTC (ornithine transcarbamylase)
- LGMN (legumain)
- RPE65 (retinoid isomerohydrolase RPE65)
- S100A1 (S100 calcium binding protein A1)
- S100B (S100 calcium binding protein B)
- SET (SET nuclear proto-oncogene)
- UVRAG (UV radiation resistance associated)
- VWF (von Willebrand factor)
- TP63 (tumor protein p63)
- DYNLL1 (dynein light chain LC8-type 1)
- P4HA2 (prolyl 4-hydroxylase subunit alpha 2)
- HSPB3 (heat shock protein family B (small) member 3)
- THOC1 (THO complex subunit 1)
- TXNIP (thioredoxin interacting protein)
- HPSE (heparanase)
- CKAP4 (cytoskeleton associated protein 4)
- RASSF1 (Ras association domain family member 1)
- BRMS1 (BRMS1 transcriptional repressor and anoikis regulator)
- CD274 (CD274 molecule)
- PSENEN (presenilin enhancer, gamma-secretase subunit)
- INTS2 (integrator complex subunit 2)
- LOC102723407 (immunoglobulin heavy variable 4-38-2-like)
- LOC102724971 (putative V-set and immunoglobulin domain-containing-like protein IGHV4OR15-8)
